Organism: Arabidopsis thaliana
Source: Gene Ontology annotations
Aspect: cellular component
Evidence codes: HDA high-throughput direct assay; IBA biological aspect of ancestor; IC inferred by curator; IDA direct assay; IEA electronic annotation; ISM sequence model; ISS sequence or structural similarity; TAS traceable author statement

Genes annotated directly (311):
- 2-Cys Prx B: located in, HDA PMID:18538804
- AAE3: located in, HDA PMID:18538804
- ABCC3: located in, HDA PMID:18538804
- ACO1: located in, HDA PMID:18538804
- ADF10: located in, IDA PMID:21798377
- ADG1: located in, HDA PMID:18538804
- ADK1: located in, HDA PMID:18538804
- ADR1-L1: located in, HDA PMID:18538804
- ADSS: located in, HDA PMID:18538804
- AGAL1: located in, HDA PMID:15593128; HDA PMID:18538804; IEA
- AGAL2: located in, IDA PMID:22363647; IEA
- AGT: located in, HDA PMID:18538804
- AMY1 (alpha-amylase-like protein): located in, IDA PMID:17324226; IEA
- ANNAT1 (annexin 1): located in, HDA PMID:18538804
- AOR: located in, HDA PMID:18538804
- ARA12: located in, HDA PMID:18538804
- ARPN: located in, HDA PMID:18538804
- ASD1: located in, HDA PMID:18538804
- ASP5 (aspartate aminotransferase 5): located in, HDA PMID:18538804
- AT1G06135: is active in, IDA PMID:35508659
- AT1G09310: located in, HDA PMID:18538804
- AT1G09750: located in, HDA PMID:18538804; IEA
- AT1G11860: located in, HDA PMID:18538804
- AT1G16080: located in, HDA PMID:18538804
- AT1G17860: located in, HDA PMID:18538804
- AT1G22885: located in, IDA PMID:31001913; ISS; IEA
- AT1G22890 (uncharacterized protein): located in, IDA PMID:31001913; ISS; IEA
- AT1G29660: located in, HDA PMID:18538804; IEA
- AT1G29670: located in, HDA PMID:18538804
- AT1G47485: located in, IC PMID:18315543; ISS; IEA
- AT1G62000: located in, IDA PMID:28003327
- AT1G62050: located in, HDA PMID:18538804
- AT1G62060: located in, IDA PMID:28003327
- AT1G62080: located in, IDA PMID:28003327
- AT1G63770 (Peptidase M1 family protein): located in, HDA PMID:18538804
- AT1G64760: located in, IDA PMID:28507000
- AT1G65484: located in, IDA PMID:31001913; ISS; IEA
- AT1G65486 (uncharacterized protein): located in, IDA PMID:31001913; ISS; IEA
- AT1G65490: located in, IDA PMID:31001913; ISS; IEA
- AT1G65500: located in, IDA PMID:31001913; ISS; IEA
- AT1G65510: located in, IDA PMID:31001913; ISS; IEA
- AT1G65570: located in, IDA PMID:27803060
- AT1G72290: located in, IDA PMID:26016527; IEA
- AT1G78060: located in, HDA PMID:18538804
- AT1G78820: located in, HDA PMID:18538804
- AT1G78830 (Curculin-like (mannose-binding) lectin family protein): located in, HDA PMID:18538804
- AT1G78850: located in, HDA PMID:18538804
- AT1G79720: located in, HDA PMID:18538804
- AT2G10940: located in, HDA PMID:18538804
- AT2G23440 (uncharacterized protein): located in, IDA PMID:25324386; IEA
- AT2G31345 (uncharacterized protein): is active in, IDA PMID:35508659
- AT2G36255: located in, IDA PMID:37177878
- AT2G37660: located in, HDA PMID:18538804
- AT2G43620: located in, HDA PMID:18538804
- AT2G45220: is active in, IBA | located in, IDA PMID:37467533
- AT3G05180: located in, HDA PMID:18538804
- AT3G09440: located in, HDA PMID:18538804
- AT3G10890: located in, IDA PMID:25329733
- AT3G11630: located in, HDA PMID:18538804
- AT3G14067: located in, HDA PMID:18538804
- AT3G15356: located in, HDA PMID:18538804; IEA
- AT3G16370: located in, HDA PMID:18538804
- AT3G16530: located in, HDA PMID:18538804; IEA
- AT3G20270: located in, IDA PMID:27273538
- AT3G20820: located in, HDA PMID:18538804
- AT3G23600: located in, HDA PMID:18538804
- AT3G24870: located in, HDA PMID:18538804
- AT3G26610: located in, IDA PMID:24681615
- AT3G47380: located in, IDA PMID:28082716; IEA
- AT3G50610: located in, IDA PMID:25324386; IEA
- AT3G54400: located in, HDA PMID:18538804
- AT3G56350 (Iron/manganese superoxide dismutase family protein): located in, IDA PMID:35193741
- AT3G58610: located in, HDA PMID:18538804
- AT4G15980: located in, HDA PMID:18538804
- AT4G16880: located in, IDA PMID:34403491
- AT4G20830: located in, HDA PMID:18538804
- AT4G20840: located in, HDA PMID:18538804
- AT4G28460: is active in, IBA | located in, IDA PMID:25188390; IDA PMID:26062745; IEA
- AT4G37290: located in, IDA PMID:26062745; IEA
- AT4G39830: located in, IDA PMID:36405511
- AT5G02240: located in, HDA PMID:18538804
- AT5G03350: located in, HDA PMID:18538804; IEA
- AT5G08760: located in, IDA PMID:31001913; ISS; IEA
- AT5G10540: located in, HDA PMID:18538804
- AT5G10760: located in, HDA PMID:18538804; IEA
- AT5G11720: located in, HDA PMID:18538804
- AT5G13980: located in, HDA PMID:18538804
- AT5G19510: located in, HDA PMID:18538804
- AT5G19730: located in, IDA PMID:35265095
- AT5G20950: located in, IDA PMID:27956490
- AT5G21105: located in, IDA PMID:36405511
- AT5G36790: located in, HDA PMID:18538804
- AT5G36920: located in, IDA PMID:31001913; ISS; IEA
- AT5G37130: located in, HDA PMID:18538804
- AT5G44568: located in, IDA PMID:31001913; ISS; IEA
- AT5G44585: located in, IDA PMID:34535661; IEA
- AT5G46960: located in, IDA PMID:28082716; IEA
- AT5G58330: located in, HDA PMID:18538804
- AT5G64120: located in, HDA PMID:18538804
- AT5G66530: located in, HDA PMID:18538804
- AT5G66816: located in, IDA PMID:25324386; IEA
- ATMS1: located in, HDA PMID:18538804
- ATSBT5.2: located in, HDA PMID:18538804
- AXS2: located in, HDA PMID:18538804
- AZI1: located in, IDA PMID:26203923
- BG3 (beta-1,3-glucanase 3): located in, HDA PMID:18538804
- BGAL2: located in, HDA PMID:18538804; IEA
- BGL2: located in, HDA PMID:18538804; IEA
- BGLU40 (beta glucosidase 40): located in, HDA PMID:18538804
- BXL1: located in, HDA PMID:18538804
- c-NAD-MDH1: located in, HDA PMID:18538804
- CA1: located in, HDA PMID:18538804
- CA2: located in, HDA PMID:18538804
- CAB2: located in, HDA PMID:18538804
- CAD9: located in, HDA PMID:18538804
- CAT3: located in, HDA PMID:18538804
- CDR1: located in, IDA PMID:14765119; IEA
- CHI: located in, HDA PMID:18538804
- cICDH: located in, HDA PMID:18538804
- CLE1: located in, ISS; ISM PMID:11457943
- CLE10 (CLAVATA3/ESR-RELATED 10): located in, ISS; ISM PMID:11457943
- CLE11: located in, ISS; ISM PMID:11457943
- CLE12: located in, ISS; ISM PMID:11457943
- CLE13: located in, ISS; ISM PMID:11457943
- CLE14: located in, ISS; ISM PMID:11457943
- CLE16: located in, ISM PMID:11457943
- CLE17: located in, ISM PMID:11457943
- CLE18: located in, ISS; ISM PMID:11457943
- CLE19: located in, ISM PMID:11457943
- CLE2: located in, IDA PMID:19525968; ISM PMID:11457943
- CLE20: located in, ISS; ISM PMID:11457943
- CLE21: located in, ISM PMID:11457943
- CLE22: located in, ISS; ISM PMID:11457943
- CLE25: located in, ISM PMID:11457943
- CLE26: located in, ISS; ISM PMID:11457943
- CLE27: located in, ISM PMID:11457943
- CLE3: located in, ISS; ISM PMID:11457943
- CLE4: located in, ISM PMID:11457943
- CLE40: located in, ISM PMID:11457943
- CLE41: is active in, IBA | located in, IDA PMID:18812507; ISM PMID:11457943
- CLE42: is active in, IBA | located in, ISS
- CLE43: located in, ISS
- CLE44: is active in, IBA | located in, IDA PMID:18812507
- CLE45: located in, ISS
- CLE5: located in, ISM PMID:11457943
- CLE6: located in, ISM PMID:11457943
- CLE7: located in, ISM PMID:11457943
- CLE8: located in, ISS; ISM PMID:11457943
- CLE9: is active in, IDA PMID:12602871 | located in, ISM PMID:11457943
- CLV3: located in, IDA PMID:12034890
- CORI3: located in, HDA PMID:18538804
- cpHsc70-2: located in, HDA PMID:18538804
- CPN20 (chaperonin 20): located in, HDA PMID:18538804
- CPN60A: located in, HDA PMID:18538804
- CPN60B: located in, HDA PMID:18538804
- CRB: located in, HDA PMID:18538804
- CSD2: located in, HDA PMID:18538804
- CSP41A: located in, HDA PMID:18538804
- DHAR1 (dehydroascorbate reductase): located in, HDA PMID:18538804
- ENODL19: located in, HDA PMID:18538804
- ENODL2: located in, HDA PMID:18538804
- EP1: located in, HDA PMID:18538804
- ESM1 (GDSL-like lipase/acylhydrolase superfamily protein): located in, HDA PMID:18538804
- FBA1: located in, HDA PMID:18538804
- FBA2: located in, HDA PMID:18538804
- FBA8 (Aldolase superfamily protein): located in, HDA PMID:18538804
- FLA8: located in, HDA PMID:18538804
- FNR1: located in, HDA PMID:18538804
- FNR2: located in, HDA PMID:18538804
- FUC95A: located in, IDA PMID:22080600; IEA
- GAPA: located in, HDA PMID:18538804
- GAPA-2: located in, HDA PMID:18538804
- GAPB: located in, HDA PMID:18538804
- GAPC1: located in, HDA PMID:18538804
- GDI: located in, IDA PMID:21798377; IEA
- GDI2: located in, IDA PMID:21798377; IEA
- GER1: is active in, IDA PMID:37979582 | located in, IEA
- GER3: is active in, IDA PMID:37979582 | located in, HDA PMID:18538804; IEA
- GGT1: located in, HDA PMID:18538804; IDA PMID:17316175; IEA
- GGT2 (gamma-glutamyl transpeptidase 2): located in, IDA PMID:17316175; IEA
- GLDP1 (glycine decarboxylase P-protein 1): located in, HDA PMID:18538804
- GLU1: located in, HDA PMID:18538804
- GOX1: located in, HDA PMID:18538804
- GOX2: located in, HDA PMID:18538804
- GRF1: located in, HDA PMID:18538804
- GS2: located in, HDA PMID:18538804
- GSA1: located in, HDA PMID:18538804
- GSR2: located in, HDA PMID:18538804
- GSTF10: located in, HDA PMID:18538804
- GSTF2: located in, HDA PMID:18538804
- GSTF9: located in, HDA PMID:18538804
- GSTU20: located in, HDA PMID:18538804
- HCEF1: located in, HDA PMID:18538804
- HEMC: located in, HDA PMID:18538804
- HPR: located in, HDA PMID:18538804
- HSC70-1: located in, HDA PMID:18538804
- Hsp81.4: located in, HDA PMID:18538804
- IDA: located in, TAS PMID:18660431
- IDL3: located in, TAS PMID:18660431
- iPGAM2: located in, HDA PMID:18538804
- LIN2: located in, HDA PMID:18538804
- LOS2: located in, HDA PMID:18538804
- LP1: located in, HDA PMID:18538804
- LTP3: located in, HDA PMID:18538804
- MC9: located in, IDA PMID:17028019; IEA
- MDAR1: located in, HDA PMID:18538804
- MDH: located in, HDA PMID:18538804
- mMDH2: located in, HDA PMID:18538804
- MMP: located in, IDA PMID:28832648
- MS2: located in, HDA PMID:18538804
- mtLPD1: located in, HDA PMID:18538804
- MUM2 (Glycosyl hydrolase family 35 protein): located in, HDA PMID:18538804; IEA
- NADP-ME2: located in, HDA PMID:18538804
- NDPK1 (nucleoside diphosphate kinase): located in, HDA PMID:18538804
- NIR1: located in, HDA PMID:18538804
- NIT1: located in, HDA PMID:18538804
- NP3: located in, HDA PMID:18538804
- NSH3: is active in, IBA | located in, IDA PMID:15769804; IEA
- OASA1 (O-acetylserine (thiol) lyase (OAS-TL) isoform A1): located in, HDA PMID:18538804
- OASB: located in, HDA PMID:18538804
- OSB1: located in, HDA PMID:18538804
- PAG1: located in, HDA PMID:18538804
- PAH2: located in, HDA PMID:18538804
- PATL1: located in, HDA PMID:18538804
- PBD1: located in, HDA PMID:18538804
- PGIP1: located in, IDA PMID:35468894
- PGK: located in, HDA PMID:18538804
- PGK1: located in, HDA PMID:18538804
- PGM: located in, HDA PMID:18538804
- PMDH2: located in, HDA PMID:18538804
- PME3: located in, HDA PMID:18538804; IEA
- PMEI1 (pectin methylesterase inhibitor 1): located in, IDA PMID:21223393; IEA
- PNP-A: located in, IDA PMID:21478192; IEA
- POM1: located in, IDA PMID:22327741
- PPC1: located in, HDA PMID:18538804
- PPC2: located in, HDA PMID:18538804
- PR5: located in, HDA PMID:18538804; IEA
- PREP1: located in, HDA PMID:18538804
- PRK: located in, HDA PMID:18538804
- PRX52: located in, HDA PMID:18538804
- PRXCB: located in, HDA PMID:18538804
- PSBO1: located in, HDA PMID:18538804
- PSBP-1: located in, HDA PMID:18538804
- PSBQ-2: located in, HDA PMID:18538804
- RABE1b: located in, HDA PMID:18538804
- RALF1: located in, ISS PMID:12611624
- RALF23: located in, ISS PMID:12611624
- RALFL10: located in, ISS PMID:12611624
- RALFL12 (RALF-like 12): located in, ISS PMID:12611624
- RALFL13: located in, ISS PMID:12611624
- RALFL14: located in, ISS PMID:12611624
- RALFL15: located in, ISS PMID:12611624
- RALFL16: located in, ISS PMID:12611624
- RALFL17: located in, ISS PMID:12611624
- RALFL18: located in, ISS PMID:12611624
- RALFL19: located in, ISS PMID:12611624
- RALFL2: located in, ISS PMID:12611624
- RALFL20: located in, ISS PMID:12611624
- RALFL21: located in, ISS PMID:12611624
- RALFL22: located in, ISS PMID:12611624
- RALFL24 (ralf-like 24): located in, ISS PMID:12611624
- RALFL25: located in, ISS PMID:12611624
- RALFL26: located in, ISS PMID:12611624
- RALFL27: located in, ISS PMID:12611624
- RALFL28: located in, ISS PMID:12611624
- RALFL29: located in, ISS PMID:12611624
- RALFL3: located in, ISS PMID:12611624
- RALFL30: located in, ISS PMID:12611624
- RALFL31: located in, ISS PMID:12611624
- RALFL32: located in, ISS PMID:12611624
- RALFL33: located in, ISS PMID:12611624
- RALFL34: located in, ISS PMID:12611624
- RALFL4: located in, ISS PMID:12611624
- RALFL5: located in, ISS PMID:12611624
- RALFL6: located in, ISS PMID:12611624
- RALFL7: located in, ISS PMID:12611624
- RALFL8 (ralf-like 8): located in, ISS PMID:12611624
- RALFL9: located in, ISS PMID:12611624
- RAN-1: located in, HDA PMID:18538804
- rbcL: located in, HDA PMID:18538804
- RBCS1A: located in, HDA PMID:18538804
- RBCS1B: located in, HDA PMID:18538804
- RBCS2B: located in, HDA PMID:18538804
- RBCS3B: located in, HDA PMID:18538804
- RCA: located in, HDA PMID:18538804
- RD21A: located in, HDA PMID:18538804
- ROC1: located in, HDA PMID:18538804
- ROC4: located in, HDA PMID:18538804
- ROC5: located in, HDA PMID:18538804
- RPE: located in, HDA PMID:18538804
- SBPASE: located in, HDA PMID:18538804
- SBT3.3: located in, IDA PMID:37467533
- SCO1: located in, HDA PMID:18538804
- SERPIN1: located in, IDA PMID:17028019; IEA
- SFGH: located in, HDA PMID:18538804
- SHM1: located in, HDA PMID:18538804
- SIR: located in, HDA PMID:18538804
- sks5: located in, HDA PMID:18538804
- SKS6: located in, HDA PMID:18538804
- SKU5: located in, HDA PMID:18538804
- SVL2: located in, HDA PMID:18538804
- TCTP: located in, HDA PMID:18538804
- TGG1: located in, HDA PMID:18538804
- TGG2: located in, HDA PMID:18538804
- THFS (10-formyltetrahydrofolate synthetase): located in, HDA PMID:18538804
- THM1: located in, HDA PMID:18538804
- TIL1: located in, HDA PMID:18538804
- TIM: located in, HDA PMID:18538804
- TPI: located in, HDA PMID:18538804
- XYL1: located in, IDA PMID:15769804; IEA
- XYL4: is active in, IBA | located in, HDA PMID:18538804; IDA PMID:35485198

Genes annotated directly: located in, IEA (175):
AT3G13660, EXL7, AT5G42655, LAC5, GRI, AT4G11210, BGAL17, XTH28, AT1G18980, FXG1, PR1, AT5G38930, IRX12, XTH1, AT4G25250, AT1G65845, AT4G11180, AT3G05950, GDI1, AT1G53070, XTH4, XTH32, AT5G26700, cwINV6, AT3G04150,
AT4G12290, AT3G04180, AT5G44563, GLP5, AT1G55210, LAC13, AT4G11190, EXGT-A3, PMEI5, XTH20, XTH6, DIR1, XTH7, BGAL14, BGAL7, GER2, LAC17, AT4G13580, LAC10, NSH5, XTH33, EXL5, AT5G49040, XTH19, LAC3,
AT5G38940, AT5G01050, XTH3, XTH5, AT1G07730, AT5G62350, GLP4, GLP10, XTH31, LAC16, BGLU15, AT3G62820, CWINV5, TT10, AT3G04190, BGAL5, AT3G24020, PG1, XTH13, STOMAGEN, AT1G54953, LAC11, XTH14, AT5G42510, AT3G13650,
BGAL12, GLP8, PHI-1, XTH21, PMEI2, AT1G58170, AT5G38910, AT3G58090, EXL3, LAC7, AT3G13662, AT2G21110, CuAO1, AT3G10080, AT5G61750, ATBFRUCT1, AT1G74820, XTH12, AT4G30380, XTH8, EXL4, XTH24, AT2G16730, BGAL1, LAC6,
DIR6, GLP7, AT4G38700, XTH16, XTH11, BGAL16, GLP6, AT1G14890, BGAL3, LAC2, XTH29, BGAL10, AT3G04200, AT2G04060, FLA1, AT1G62760, AT3G55230, EXL6, TCH4, GLP9, LAC14, BGAL11, EXL2, EXO, AT4G25260,
XTH26, XTH15, LAC12, AT3G43670, AT3G04170, AT5G62360, XTH30, UNE11, LAC1, AT2G01610, XTH10, AT3G56310, AT5G42500, SDD1, AT1G53080, BGAL4, FRUCT5, BGAL15, AT1G22900, CWINV2, PME1, BGAL8, XTH18, AT3G45940, AT2G39430,
XTR6, AT5G39160, AT1G62770, XTH17, AT2G21100, AT5G39110, AT5G20740, AT5G38960, JP630, AT5G39120, BGAL9, AT5G39150, AT5G39130, XTH9, AT5G39180, LAC8, GL22, AT2G47670, cwINV4, XTH25, ESB1, FUC1, PG2, DIR5, XTH2

Genes annotated directly: located in, ISS; IEA (31):
AT1G16950, AT1G29290, AT1G31670, AT1G36622, AT1G36640, AT1G49800, AT1G54957, AT1G59835, AT1G65481, AT2G23445, AT2G24195, AT2G35612, AT2G40530, AT5G00585, AT5G27765, AT5G36907, AT5G36925, AT5G44565, AT5G44567, AT5G44570, AT5G44572, AT5G44574, AT5G44575, AT5G44578, AT5G44580,
AT5G44582, AT5G51465, AT5G66815, CEP10, CEP7, CEP8

Genes annotated directly: is active in, IBA (4):
AT5G09700, BXL3, NSH4, PME38

Shown not to apply (1):
- WAV2 (alpha/beta-Hydrolases superfamily protein): located in, IDA PMID:15659627

GO term: apoplast
The cell membranes and intracellular regions in a plant are connected through plasmodesmata, and plants may be described as having two major compartments: the living symplast and the non-living apoplast. The apoplast is external to the plasma membrane and includes cell walls, intercellular spaces and the lumen of dead structures such as xylem vessels. Water and solutes pass freely through it.
Identifier: GO:0048046
Parent terms: is a cellular anatomical structure; part of extracellular region
